# CCACCA tRNA nucleotidyltransferase activity

Organism: Bos taurus
Source: Gene Ontology annotations
Aspect: molecular function
Evidence codes: IEA electronic annotation

Catalysis of the reaction: a tRNA with a 3' CCA end + 2 CTP + ATP = a tRNA with a 3' CCACCA end + 3 diphosphate.

Genes annotated directly (1):
- TRNT1 (tRNA nucleotidyl transferase 1): enables, IEA

Identifier: GO:0160016
Parent terms: is a cytidylyltransferase activity; is a catalytic activity, acting on a tRNA
